Organism: Homo sapiens
Source: Gene Ontology annotations
Aspect: biological process
Evidence codes: ISS sequence or structural similarity

Genes annotated directly (1):
- PDPN (podoplanin): involved in, ISS

GO term: regulation of myofibroblast contraction
Any process that modulates the frequency, rate or extent of myofibroblast contraction.
Identifier: GO:1904328
Synonyms: regulation of MF contraction; regulation of MFB contraction
Parent terms: is a regulation of actin filament-based movement
Regulates: regulates myofibroblast contraction
